Relations of Homo sapiens MYL1 in curated interaction databases, through Pathway Commons

MYL1 interacts with ACTA1 (HPRD) [PMID 11071908, 11707283]; ACTA2 (HPRD) [PMID 11707283]; ANKRD1 (IntAct/BioGRID) [PMID 23414517]; APP (BioGRID) [PMID 21832049]; BCKDK (IntAct/BioGRID) [PMID 32707033]; BMI1 (IntAct) [PMID 34316702]; BTF3 (BioGRID) [PMID 33644029]; CALM1 (BioGRID) [PMID 35271311]; CALM2 (BioGRID) [PMID 35271311]; CALM3 (BioGRID) [PMID 35271311]; CASK (IntAct/BioGRID) [PMID 32707033]; CBL (BioGRID) [PMID 36470425]; CCDC69 (BioGRID) [PMID 33961781]; CFTR (IntAct) [PMID 36012204]; COX15 (IntAct/BioGRID) [PMID 29128334]; CUL4A (BioGRID) [PMID 32235678]; CYLD (BioGRID) [PMID 27591049]; DLST (IntAct/BioGRID) [PMID 29128334]; DOT1L (BioGRID) [PMID 35850772]; DPF2 (BioGRID) [PMID 28533407]; DUX4 (BioGRID) [PMID 26816005]; EGLN3 (BioGRID) [PMID 26972000]; EPB41 (HPRD) [PMID 11071908]; FKBP6 (BioGRID) [PMID 33961781]; FN1 (BioGRID) [PMID 19738201].
MYL1 interacts with FOXO1 (BioGRID) [PMID 36964488]; HIF1A (IntAct/BioGRID) [PMID 28514442, 33961781]; HSD17B10 (IntAct/BioGRID) [PMID 29128334]; HSPA5 (BioGRID) [PMID 36042349]; HSPB8 (IntAct/BioGRID) [PMID 32707033]; IQGAP1 (BioGRID) [PMID 18587628]; KIF14 (BioGRID) [PMID 31586073]; LATS1 (BioGRID) [PMID 33961781, 35941108]; LRRK2 (IntAct) [PMID 24725412]; MAPT (IntAct) [PMID 35063084]; MECOM (BioGRID) [PMID 33961781]; MYL12A (BioGRID) [PMID 35271311]; MYL4 (BioGRID) [PMID 33961781]; NHLRC2 (BioGRID) [PMID 31594818]; NUP107 (BioGRID) [PMID 22939629]; OBSL1 (BioGRID) [PMID 31343991]; OPTN (BioGRID) [PMID 33545068]; PCNA (IntAct) [PMID 26030842]; PRKACB (IntAct/BioGRID) [PMID 32707033]; RBMX2 (BioGRID) [PMID 33961781]; SEPTIN2 (BioGRID) [PMID 22939629]; SLC39A3 (BioGRID) [PMID 33961781]; SNRNP70 (BioGRID) [PMID 29802200]; TLE3 (IntAct/BioGRID) [PMID 28514442, 33961781]; TMEM260 (BioGRID) [PMID 26186194].
MYL1 interacts with TNFSF14 (BioGRID) [PMID 33961781]; TPM1 (HPRD) [PMID 11071908]; TRIM25 (BioGRID) [PMID 29117863]; TRIM31 (BioGRID) [PMID 34650049]; TSPAN33 (BioGRID) [PMID 33961781]; UBA2 (BioGRID) [PMID 22939629]; UBC (BioGRID) [PMID 28190767]; VCAM1 (BioGRID) [PMID 19738201]; ZC3H18 (BioGRID) [PMID 29298432]; ZRANB1 (BioGRID) [PMID 35944360].